cerebellar cortex structural organization
Mus musculus, Gene Ontology annotations

The process that contributes to the act of creating the structural organization of the cerebellar cortex. This process pertains to the physical shaping of a rudimentary structure. The cerebellar cortex is a thin mantle of gray matter that covers the surface of each cerebral hemisphere. It has a characteristic morphology with convolutions (gyri) and crevices (sulci) that have specific functions. Six layers of nerve cells and the nerve pathways that connect them comprise the cerebellar cortex. Together, these regions are responsible for the processes of conscious thought, perception, emotion and memory as well as advanced motor function.

Identifier: GO:0021698
Synonyms: cerebellar cortex structural organisation
Parent terms: is a anatomical structure arrangement; part of cerebellar cortex morphogenesis
Child terms with annotated genes: cerebellar granular layer structural organization (1); cerebellar Purkinje cell layer structural organization (2)
Aspect: biological process
Evidence codes: IMP mutant phenotype

Genes annotated directly (2):
- Pantr2 (POU domain, class 3, transcription factor 3 adjacent noncoding transcript 2): acts upstream of or within, IMP PMID:24381249
- Usp9x (ubiquitin specific peptidase 9, X chromosome): acts upstream of or within, IMP PMID:23861879

Further genes annotated to more specific terms (2):
Dll1, Kif14
